# Human T-cell leukemia virus type 1

Organism: Homo sapiens
Source: Enrichr library Rare Diseases GeneRIF Gene Lists
Set type: genes associated with a disease
Resource: https://www.ncbi.nlm.nih.gov/gene/about-generif

Genes (109):
- AKT1 (AKT serine/threonine kinase 1)
- APOBEC3B (apolipoprotein B mRNA editing enzyme catalytic subunit 3B)
- APOBEC3G (apolipoprotein B mRNA editing enzyme catalytic subunit 3G)
- AQP4 (aquaporin 4)
- ATM (ATM serine/threonine kinase)
- BCL11B (BCL11 transcription factor B)
- BCL2 (BCL2 apoptosis regulator)
- BCL2L11 (BCL2 like 11)
- BCL3 (BCL3 transcription coactivator)
- BIRC3 (baculoviral IAP repeat containing 3)
- BIRC5 (baculoviral IAP repeat containing 5)
- BRD4 (bromodomain containing 4)
- CADM1 (cell adhesion molecule 1)
- CALR (calreticulin)
- CCL22 (C-C motif chemokine ligand 22)
- CCND1 (cyclin D1)
- CCR4 (C-C motif chemokine receptor 4)
- CD209 (CD209 molecule)
- CD244 (CD244 molecule)
- CD274 (CD274 molecule)
- CD7 (CD7 molecule)
- CD70 (CD70 molecule)
- CD82 (CD82 molecule)
- CDC20 (cell division cycle 20)
- CDKN1A (cyclin dependent kinase inhibitor 1A)
- CFLAR (CASP8 and FADD like apoptosis regulator)
- CHEK2 (checkpoint kinase 2)
- CHUK (component of inhibitor of nuclear factor kappa B kinase complex)
- CIITA (class II major histocompatibility complex transactivator)
- CREB1 (cAMP responsive element binding protein 1)
- CREBBP (CREB binding lysine acetyltransferase)
- CROCC (ciliary rootlet coiled-coil, rootletin)
- CRTC2 (CREB regulated transcription coactivator 2)
- CRTC3 (CREB regulated transcription coactivator 3)
- CTLA4 (cytotoxic T-lymphocyte associated protein 4)
- DICER1 (dicer 1, ribonuclease III)
- DLG1 (discs large MAGUK scaffold protein 1)
- EIF2AK2 (eukaryotic translation initiation factor 2 alpha kinase 2)
- EP300 (EP300 lysine acetyltransferase)
- FAS (Fas cell surface death receptor)
- FOXP3 (forkhead box P3)
- HLA-A (major histocompatibility complex, class I, A)
- HLA-B (major histocompatibility complex, class I, B)
- HLA-C (major histocompatibility complex, class I, C)
- HLA-DQB1 (major histocompatibility complex, class II, DQ beta 1)
- HLA-DRB1 (major histocompatibility complex, class II, DR beta 1)
- HLA-G (major histocompatibility complex, class I, G)
- HNRNPA1 (heterogeneous nuclear ribonucleoprotein A1)
- ICAM1 (intercellular adhesion molecule 1)
- IFNB1 (interferon beta 1)
- IFNG (interferon gamma)
- IFNL3 (interferon lambda 3)
- IKBKB (inhibitor of nuclear factor kappa B kinase subunit beta)
- IKBKE (inhibitor of nuclear factor kappa B kinase subunit epsilon)
- IKBKG (inhibitor of nuclear factor kappa B kinase regulatory subunit gamma)
- IL10 (interleukin 10)
- IL13 (interleukin 13)
- IL17A (interleukin 17A)
- IL2RB (interleukin 2 receptor subunit beta)
- IL2RG (interleukin 2 receptor subunit gamma)
- IL9 (interleukin 9)
- IL9R (interleukin 9 receptor)
- IRF3 (interferon regulatory factor 3)
- IRF4 (interferon regulatory factor 4)
- JUN (Jun proto-oncogene, AP-1 transcription factor subunit)
- JUND (JunD proto-oncogene, AP-1 transcription factor subunit)
- KIR2DL2 (killer cell immunoglobulin like receptor, two Ig domains and long cytoplasmic tail 2)
- KIR2DL3 (killer cell immunoglobulin like receptor, two Ig domains and long cytoplasmic tail 3)
- KLRK1 (killer cell lectin like receptor K1)
- MAP3K7 (mitogen-activated protein kinase kinase kinase 7)
- MBL2 (mannose binding lectin 2)
- MDFIC (MyoD family inhibitor domain containing)
- MIR146A (microRNA 146a)
- MMP9 (matrix metallopeptidase 9)
- NEDD9 (neural precursor cell expressed, developmentally down-regulated 9)
- NFKB1 (nuclear factor kappa B subunit 1)
- NFKB2 (nuclear factor kappa B subunit 2)
- NOS2 (nitric oxide synthase 2)
- NRP1 (neuropilin 1)
- PDCD1 (programmed cell death 1)
- PDLIM2 (PDZ and LIM domain 2)
- PIN1 (peptidylprolyl cis/trans isomerase, NIMA-interacting 1)
- PRKDC (protein kinase, DNA-activated, catalytic subunit)
- PSME3 (proteasome activator subunit 3)
- PTHLH (parathyroid hormone like hormone)
- PTPN6 (protein tyrosine phosphatase non-receptor type 6)
- PTPRC (protein tyrosine phosphatase receptor type C)
- RB1 (RB transcriptional corepressor 1)
- RELA (RELA proto-oncogene, NF-kB subunit)
- SAMHD1 (SAM and HD domain containing deoxynucleoside triphosphate triphosphohydrolase 1)
- SCRIB (scribble planar cell polarity protein)
- SLC2A1 (solute carrier family 2 member 1)
- SOCS1 (suppressor of cytokine signaling 1)
- STAT3 (signal transducer and activator of transcription 3)
- STING1 (stimulator of interferon response cGAMP interactor 1)
- TAB2 (TGF-beta activated kinase 1 (MAP3K7) binding protein 2)
- TAL1 (TAL bHLH transcription factor 1, erythroid differentiation factor)
- TBK1 (TANK binding kinase 1)
- TERT (telomerase reverse transcriptase)
- TGFB1 (transforming growth factor beta 1)
- TNF (tumor necrosis factor)
- TP53 (tumor protein p53)
- TXN (thioredoxin)
- TXNIP (thioredoxin interacting protein)
- UPF1 (UPF1 RNA helicase and ATPase)
- VEGFA (vascular endothelial growth factor A)
- WWP1 (WW domain containing E3 ubiquitin protein ligase 1)
- XPO1 (exportin 1)
- ZNF282 (zinc finger protein 282)
